Organism: Xenopus laevis
Source: Xenbase phenotype annotations

Genes whose perturbation gives this phenotype (1):
- trio.L (trio Rho guanine nucleotide exchange factor L homeolog): morpholino injection PMID:32366678

Phenotype: absent filopodium
Absence of filopodium.
Identifier: XPO:0125698
Synonyms: missing filopodium
